Organism: Homo sapiens
Source: Rat Genome Database disease ontology annotations
Evidence codes: IAGP association of genotype and phenotype

Genes annotated directly (1):
- LRP5 (LDL receptor related protein 5): IAGP from ClinVar; IAGP from OMIM; IAGP from ClinVar PMID:11719191; 13 more

Disease: polycystic liver disease 4
A liver disease characterized by adult-onset of liver cysts arising from the bile duct epithelium that has material basis in heterozygous mutation in the LRP5 gene on chromosome 11q13.
Identifier: DOID:0060977
Synonyms: PCLD4; polycystic liver disease 4 with or without kidney cysts
Parent terms: is a polycystic liver disease
